Organism: Homo sapiens
Source: Enrichr library HuBMAP ASCTplusB augmented 2022
Set type: marker genes of a cell type
Resource: https://hubmapconsortium.github.io/ccf-asct-reporter/

Genes (105):
- GIMAP4 (GTPase, IMAP family member 4)
- MS4A4A (membrane spanning 4-domains A4A)
- HLA-DPB1 (major histocompatibility complex, class II, DP beta 1)
- LYZ (lysozyme)
- LAPTM5 (lysosomal protein transmembrane 5)
- HLA-DOA (major histocompatibility complex, class II, DO alpha)
- MS4A7 (membrane spanning 4-domains A7)
- PTPRC (protein tyrosine phosphatase receptor type C)
- CD3E (CD3 epsilon subunit of T-cell receptor complex)
- TRBC1 (T cell receptor beta constant 1)
- C1QA (complement C1q A chain)
- LCP2 (lymphocyte cytosolic protein 2)
- SH2D1A (SH2 domain containing 1A)
- HLA-DRB3 (major histocompatibility complex, class II, DR beta 3)
- GIMAP6 (GTPase, IMAP family member 6)
- MNDA (myeloid cell nuclear differentiation antigen)
- HLA-DRB1 (major histocompatibility complex, class II, DR beta 1)
- VSIG4 (V-set and immunoglobulin domain containing 4)
- RNASE6 (ribonuclease A family member 6)
- CYTIP (cytohesin 1 interacting protein)
- ZAP70 (zeta chain of T cell receptor associated protein kinase 70)
- SLAMF1 (signaling lymphocytic activation molecule family member 1)
- DOK2 (docking protein 2)
- NRP1 (neuropilin 1)
- CD300LF (CD300 molecule like family member f)
- HLA-DQB1 (major histocompatibility complex, class II, DQ beta 1)
- FBP1 (fructose-bisphosphatase 1)
- CD3D (CD3 delta subunit of T-cell receptor complex)
- SIGLEC7 (sialic acid binding Ig like lectin 7)
- CCR5 (C-C motif chemokine receptor 5)
- GIMAP7 (GTPase, IMAP family member 7)
- C1QC (complement C1q C chain)
- CCL18 (C-C motif chemokine ligand 18)
- NKG7 (natural killer cell granule protein 7)
- NCF4 (neutrophil cytosolic factor 4)
- RNASE1 (ribonuclease A family member 1, pancreatic)
- SNX20 (sorting nexin 20)
- CD300A (CD300a molecule)
- GIMAP5 (GTPase, IMAP family member 5)
- SIT1 (signaling threshold regulating transmembrane adaptor 1)
- CD86 (CD86 molecule)
- CD48 (CD48 molecule)
- CD2 (CD2 molecule)
- SASH3 (SAM and SH3 domain containing 3)
- SIGLEC11 (sialic acid binding Ig like lectin 11)
- IL2RB (interleukin 2 receptor subunit beta)
- TAGAP (T cell activation RhoGTPase activating protein)
- ZNF683 (zinc finger protein 683)
- GZMB (granzyme B)
- FCER1G (Fc epsilon receptor Ig)
- ITGAL (integrin subunit alpha L)
- FOLR2 (folate receptor beta)
- RASAL3 (RAS protein activator like 3)
- SLA (Src like adaptor)
- IL3RA (interleukin 3 receptor subunit alpha)
- CD74 (CD74 molecule)
- GPR171 (G protein-coupled receptor 171)
- HCLS1 (hematopoietic cell-specific Lyn substrate 1)
- FCGR3A (Fc gamma receptor IIIa)
- IL2RG (interleukin 2 receptor subunit gamma)
- C1orf162 (chromosome 1 open reading frame 162)
- PARVG (parvin gamma)
- CXCR3 (C-X-C motif chemokine receptor 3)
- ARHGAP30 (Rho GTPase activating protein 30)
- SFTPA2 (surfactant protein A2)
- GZMK (granzyme K)
- IKZF1 (IKAROS family zinc finger 1)
- C1QB (complement C1q B chain)
- GZMH (granzyme H)
- GZMA (granzyme A)
- MRC1 (mannose receptor C-type 1)
- NCF1C (neutrophil cytosolic factor 1C (pseudogene))
- S1PR4 (sphingosine-1-phosphate receptor 4)
- HCK (HCK proto-oncogene, Src family tyrosine kinase)
- TYROBP (transmembrane immune signaling adaptor TYROBP)
- CCL3 (C-C motif chemokine ligand 3)
- IGKC (immunoglobulin kappa constant)
- CD52 (CD52 molecule)
- TREM1 (triggering receptor expressed on myeloid cells 1)
- PRF1 (perforin 1)
- MARCO (macrophage receptor with collagenous structure)
- CST7 (cystatin F)
- PLEK (pleckstrin)
- CCL4 (C-C motif chemokine ligand 4)
- HLA-DPA1 (major histocompatibility complex, class II, DP alpha 1)
- TMEM273 (transmembrane protein 273)
- CLEC4C (C-type lectin domain family 4 member C)
- RGS1 (regulator of G protein signaling 1)
- HLA-DRA (major histocompatibility complex, class II, DR alpha)
- MYO1G (myosin IG)
- FGR (FGR proto-oncogene, Src family tyrosine kinase)
- AIF1 (allograft inflammatory factor 1)
- GNLY (granulysin)
- CD5 (CD5 molecule)
- IL10RA (interleukin 10 receptor subunit alpha)
- PTPN7 (protein tyrosine phosphatase non-receptor type 7)
- SAMSN1 (SAM domain, SH3 domain and nuclear localization signals 1)
- CD53 (CD53 molecule)
- RIPK3 (receptor interacting serine/threonine kinase 3)
- PIK3R5 (phosphoinositide-3-kinase regulatory subunit 5)
- LY86 (lymphocyte antigen 86)
- TRAC (T cell receptor alpha constant)
- JAML (junction adhesion molecule like)
- TRGC2 (T cell receptor gamma constant 2)
- MS4A6A (membrane spanning 4-domains A6A)

Gene set: Plasmacytoid Dendritic cell - Respiratory System
